Organism: Sus scrofa
Source: Gene Ontology annotations
Aspect: molecular function
Evidence codes: IBA biological aspect of ancestor; IEA electronic annotation

Genes annotated directly (1):
- MMACHC (metabolism of cobalamin associated C): enables, IEA; IBA

GO term: cyanocobalamin reductase (cyanide-eliminating) (NADP+) activity
Catalysis of the reaction: cob(I)alamin + hydrogen cyanide + NADP+ = cyanocob(III)alamin + H+ + NADPH.
Identifier: GO:0033787
Parent terms: is a oxidoreductase activity, acting on metal ions, NAD or NADP as acceptor
